# Congenital lactic acidosis

Organism: Homo sapiens
Source: DisGeNET, all sources
Class: Congenital Abnormality

Score 0.1 to 0.3 (2):
- OGDH (oxoglutarate dehydrogenase)
- PET100 (PET100 cytochrome c oxidase chaperone)

Score below 0.1, mostly text-mined (10):
COX8A, CPOX, PDX1, MT-CO1, PDHA1, PTGS1, PDHX, COX5A, FBXL4, RMND1

UMLS: C4025276
